Organism: Escherichia coli K-12
Source: Gene Ontology annotations
Aspect: biological process
Evidence codes: IBA biological aspect of ancestor

Genes annotated directly (2):
- truA (tRNA pseudouridine(38-40) synthase): involved in, IBA
- truB (tRNA pseudouridine(55) synthase): involved in, IBA

GO term: mRNA pseudouridine synthesis
The intramolecular conversion of uridine to pseudouridine in an mRNA molecule.
Identifier: GO:1990481
Synonyms: mRNA pseudouridylation
Parent terms: is a pseudouridine synthesis; is a mRNA modification
